# brain compression

Organism: Rattus norvegicus
Source: Rat Genome Database disease ontology annotations
Evidence codes: ISO sequence orthology

A brain disease that is characterized by pressure on the intracranial tissues by an effusion of blood or cerebrospinal fluid, an abscess, a neoplasm, a depressed fracture of the skull, or edema of the brain.

Genes annotated directly (1):
- Cfl1 (cofilin 1): treatment, ISO PMID:25708984

Identifier: DOID:11457
Parent terms: is a Brain Injuries; is a Anatomical Pathological Conditions; is a brain disease
